Organism: Homo sapiens
Source: Harmonizome dataset GO Biological Process Annotations 2025
Set type: biological process
Association: gene-biological process associations from curated gene annotations
Measurement: association by literature curation

Genes (15):
- ZDHHC17 (zDHHC palmitoyltransferase 17)
- PPARG (peroxisome proliferator activated receptor gamma)
- PREB (prolactin regulatory element binding)
- UNC119B (unc-119 lipid binding chaperone B)
- SAR1B (secretion associated Ras related GTPase 1B)
- UNC119 (unc-119 lipid binding chaperone)
- SAR1A (secretion associated Ras related GTPase 1A)
- VMP1 (vacuole membrane protein 1)
- SURF4 (surfeit 4)
- C1D (C1D nuclear receptor corepressor)
- MIA3 (MIA SH3 domain ER export factor 3)
- APOB (apolipoprotein B)
- CFAP73 (cilia and flagella associated protein 73)
- CD36 (CD36 molecule (CD36 blood group))
- PRKCB (protein kinase C beta)

Gene set: lipoprotein transport
The directed movement of any conjugated, water-soluble protein in which the nonprotein group consists of a lipid or lipids, into, out of or within a cell, or between cells, by means of some agent such as a transporter or pore. (Gene Ontology, GO_0042953)
Link: http://amigo.geneontology.org/amigo/term/GO:0042953
